Compound: 7-nitroindazole
Species: Homo sapiens
Database: DSigDB
Evidence: ChEMBL activity

Targets (1):
- CYP1A2 (cytochrome P450 family 1 subfamily A member 2): AC50 2511.89 nM
